# Regulation of gap junction activity

Organism: Homo sapiens
Source: miEAA, miRPathDB Reactome mature

microRNAs (1):
hsa-miR-23b-3p
